Organism: Homo sapiens
Source: Enrichr library PhenGenI Association 2021
Set type: genes mapped to variants associated with a trait
Resource: https://www.ncbi.nlm.nih.gov/gap/phegeni

Genes (11):
DHRS4-AS1 SRSF6 NUMA1 SUZ12P2 MIR3164 TP53BP1 TENT5A MYEOV SPTBN4 RPL17P25 L3MBTL1

Set: Serologic Tests
